Gene list: semaphorin-plexin signaling pathway
Species: Homo sapiens
Database: Harmonizome dataset GO Biological Process Annotations 2015
Description: A series of molecular signals generated as a consequence of a semaphorin receptor (composed of a plexin and a neurophilin) binding to a semaphorin ligand. (Gene Ontology, GO_0071526)
Link: http://amigo.geneontology.org/amigo/term/GO:0071526
Set type: biological process

Genes (20):
ARHGDIA, FARP2, MET, NRP1, NRP2, PLXNA1, PLXNA2, PLXNA3, PLXNA4, PLXNB1, PLXNB2, PLXNB3, PLXND1, RAC1, SEMA3A, SEMA3E, SEMA3F, SEMA4A, SEMA4C, SEMA4D
